Organism: Mus musculus
Source: Mouse Genome Informatics, Mammalian Phenotype annotations of single-gene genotypes

Genes whose perturbation gives this phenotype (33):
- Picalm (phosphatidylinositol binding clathrin assembly protein): Picalm<tm1Towa>/Picalm<tm1Towa> PMID:22363754
- Minute (minute imprinted gene in the Igf2 region): Minute/Minute<+> PMID:11923202
- Hdac8 (histone deacetylase 8): Hdac8<tm1.2Eno>/Y PMID:19605684; Hdac8<tm1.2Eno>/Hdac8<tm1.2Eno> PMID:19605684; Hdac8<tm1.2Eno>/Hdac8<+> PMID:19605684; 1 more
- Dlg1 (discs large MAGUK scaffold protein 1): Dlg1<Gt(gt1.8geo)1Ber>/Dlg1<Gt(gt1.8geo)1Ber> PMID:16105026
- Rps12 (ribosomal protein S12): Rps12<em1.1Nbakr>/Rps12<+> PMID:37272618
- Plag1 (pleiomorphic adenoma gene 1): Plag1<tm1Wjmv>/Plag1<tm1Wjmv> PMID:15606491
- Pex2 (peroxisomal biogenesis factor 2): Pex2<tm1Plf>/Pex2<tm1Plf> PMID:9382874
- Nosip (nitric oxide synthase interacting protein): Nosip<Gt(OST138992)Lex>/Nosip<Gt(OST138992)Lex> PMID:25546391
- Gins3 (GINS complex subunit 3): Gins3<em1Pcamp>/Gins3<em1Pcamp> PMID:35603789
- Lin28a (lin-28 homolog A): Lin28a<tm1.1Gqda>/Lin28a<tm1.1Gqda> PMID:23666760
- Braf (B-Raf proto-oncogene, serine/threonine kinase): Braf<tm1Zim>/Braf<tm1Zim> PMID:9207797
- Mark2 (MAP/microtubule affinity regulating kinase 2): Mark2<tm1Hpw>/Mark2<tm1Hpw> PMID:17372192
- Hells (helicase, lymphoid specific): Hells<tm1Rarc>/Hells<tm1Rarc> PMID:15105378
- Pnpla1 (patatin-like phospholipase domain containing 1): Pnpla1<tm1.1Fpwr>/Pnpla1<tm1.1Fpwr> PMID:27751867
- Pole4 (polymerase (DNA-directed), epsilon 4 (p12 subunit)): Pole4<tm1(KOMP)Vlcg>/Pole4<tm1(KOMP)Vlcg> PMID:29754823
- Syde1 (synapse defective 1, Rho GTPase, homolog 1 (C. elegans)): Syde1<tm1.1Hwch>/Syde1<tm1.1Hwch> PMID:27917469
- Ctcf (CCCTC-binding factor): Ctcf<em1Hyao>/Ctcf<em1Hyao> PMID:38951485
- Cluh (clustered mitochondria homolog): Cluh<tm1.2Eir>/Cluh<tm1.2Eir> PMID:28188211
- Mirc1: Mirc1<tm1.2Tyj>/Mirc1<tm1.2Tyj> PMID:18329372; Mirc1<tm1.3Tyj>/Mirc1<tm1.3Tyj> PMID:18329372
- Ehmt1 (euchromatic histone methyltransferase 1): Ehmt1<tm1Bzhu>/Ehmt1<tm1Bzhu> PMID:25637356
- Apela (apelin receptor early endogenous ligand): Apela<tm1.2Brre>/Apela<tm1.2Brre> PMID:28663440
- Hs3st1 (heparan sulfate (glucosamine) 3-O-sulfotransferase 1): Hs3st1<tm1Nws>/Hs3st1<tm1Nws> PMID:12671048
- Raf1 (Raf1 proto-oncogene, serine/threonine kinase): Raf1<tm1Bacc>/Raf1<tm1Bacc> PMID:11296228
- Xbp1 (X-box binding protein 1): Xbp1<tm1.2Geno>/Xbp1<tm1.2Geno> PMID:23529610
- Nipbl (NIPBL cohesin loading factor): Nipbl<Gt(RRS564)Byg>/Nipbl<+> PMID:32800293
- Fxn (frataxin): Fxn<em8Lutzy>/Fxn<em8Lutzy> PMID:32586831
- Egfr (epidermal growth factor receptor): Egfr<tm1Wag>/Egfr<tm1Wag> PMID:7618085
- Krt8 (keratin 8): Krt8<tm1Rgo>/Krt8<tm1Rgo> PMID:7686525
- Scrib (scribbled planar cell polarity): Scrib<Crc>/Scrib<Crc> PMID:10862153
- Syna (syncytin a): Syna<tm1.1Ics>/Syna<tm1.1Ics> PMID:19564597
- Fancl (Fanconi anemia, complementation group L): Fancl<gcd>/Fancl<gcd> PMID:12417526
- Zfp296 (zinc finger protein 296): Zfp296<tm1Miya>/Zfp296<tm1Miya> PMID:28963472
- Erf (Ets2 repressor factor): Erf<tm1Gmav>/Erf<tm1Gmav> PMID:17502352

Phenotype: decreased embryo weight
reduced weight of an embryo compared to littermates or other controls (sensu Mus: up to E14, or the completion of organogenesis)
Identifier: MP:0009429
Synonyms: reduced embryo weight
Parent terms: is a decreased embryo size
